Organism: Homo sapiens
Source: Enrichr library Rummagene signatures
Set type: gene sets mined from supplementary tables of open-access papers
Resource: https://rummagene.com/

Labelled down (906):
A2M, AARD, ABCA8, ABCA9, ABCB5, ABCC9, ABI3BP, ABL1, ABLIM1, ACACB, ACOX2, ACTA2, ACTC1, ACTG2, ACTN1, ACTN2, ADAM33, ADAMTS1, ADAMTS4, ADAMTS5, ADAMTS8, ADAMTS9, ADAMTSL3, ADARB1, ADCY5,
ADCY9, ADCYAP1, ADGRA2, ADGRB3, ADGRD1, ADGRG4, ADH1A, ADH1B, ADH1C, ADRA2A, ADRB3, AFF3, AGTR1, AHNAK, AKAP12, AKAP6, AKT3, ALDH1B1, ALDH2, ALOX12, ALOX15B, AMOTL1, ANGPTL1, ANGPTL2, ANGPTL7,
ANK2, ANKS1B, ANO5, ANTXR2, ANXA1, ANXA6, AOC3, AOX1, APBB1, APOLD1, AQP1, ARHGAP10, ARHGAP20, ARHGAP24, ARHGAP6, ARHGEF25, ARHGEF26, ARHGEF37, ARHGEF9, ARID5A, ARID5B, ARMCX1, ASB2, ASB5, ASPA,
ATF3, ATP1A2, ATP1B2, ATP2B4, ATP8B2, B3GALT2, BAG2, BCHE, BCL2, BCL2L2, BDKRB1, BDKRB2, BHMT2, BIN1, BMERB1, BMP5, BNC2, BOC, BPIFB1, BTG2, C1QTNF7, C1QTNF9, C1QTNF9B, C2CD4B, C3,
C4A, C4B, C4B_2, C7, CACNA1C, CACNA1H, CACNA2D1, CACNB2, CACNB4, CADM3, CALD1, CAMK2A, CAP2, CASQ2, CAV1, CAVIN1, CAVIN2, CBX6, CBX7, CC2D2A, CCDC136, CCDC69, CCDC80, CCL19, CCL2,
CCN1, CCN2, CCN5, CCND2, CD200, CD300LG, CD302, CD34, CD55, CDC42BPA, CDC42EP3, CDKN1A, CDON, CELF2, CFD, CFL2, CGNL1, CH25H, CHRDL1, CHRM2, CHRM3, CILP, CKB, CKMT2, CLCA4,
CLDN5, CLEC10A, CLEC3A, CLEC3B, CLIC4, CLIP3, CLIP4, CLU, CMA1, CMTM5, CNFN, CNGA3, CNKSR3, CNN1, CNRIP1, CNTN1, COL14A1, COL19A1, COL4A4, COL4A6, COLEC12, COX7A1, CPA3, CPEB1, CPEB2,
CPEB4, CPED1, CPNE6, CPQ, CPXM2, CRCT1, CREM, CRISP3, CRISPLD2, CRNN, CRTAC1, CRY2, CRYAB, CRYM, CSDC2, CSF3, CSGALNACT1, CSPG4, CSRNP1, CSRP1, CSTA, CTSG, CXCL1, CXCL12, CXCL13,
CXCL2, CXCL3, CXCR2, CYBRD1, CYGB, CYP1B1, CYP21A1P, CYP21A2, CYP2A13, CYP2A6, CYP2A7, CYSRT1, DAAM2, DACT3, DAPL1, DCHS1, DCHS2, DCLK1, DCN, DCUN1D3, DDR2, DENND2A, DES, DGKB, DGKG,
DISP1, DIXDC1, DKK1, DLC1, DLG2, DMD, DMGDH, DMPK, DNAJB4, DNAJB5, DOCK11, DOK6, DPT, DPYSL2, DPYSL3, DSTN, DTNA, DUSP1, DUSP2, DUSP4, DUSP5, DUSP8, DYNC1I1, DYSF, EBF1,
ECM1, ECRG4, EDNRA, EDNRB, EGR1, EGR2, EGR3, ELANE, ELN, EMCN, EMILIN1, EML1, EMP1, ENDOU, ENTREP1, EPHA3, EPHA7, EPHB1, EPHX2, EPM2A, ESR1, EVA1C, F10, F13A1, F8,
FAIM2, FAM107A, FAM135B, FAM13B, FAM149A, FAM43A, FAT4, FAXDC2, FBLN2, FBLN5, FBN1, FBXL22, FBXL7, FBXO30, FCER1A, FERMT2, FGF10, FGF2, FGF7, FGFBP1, FGFR1, FGL2, FHL1, FILIP1, FILIP1L,
FLNA, FLNC, FNBP1, FOS, FOSB, FOSL1, FOXF1, FOXN3, FOXP2, FRY, FXYD1, FXYD6, FXYD6P3, FYCO1, FZD7, GADD45B, GALNT15, GALNT17, GARNL3, GAS7, GATA5, GATA6, GCNT3, GCOM1, GDF10,
GEM, GFRA1, GHR, GLP2R, GNAL, GNAO1, GNAZ, GNG11, GNG7, GPC6, GPIHBP1, GPM6B, GPR183, GPRASP1, GREM2, GSN, GSTM1, GSTM5, GULP1, GYPC, GYS2, HAAO, HAND1, HAND2, HAS1,
HBB, HBD, HBEGF, HDAC4, HDC, HEPH, HHIP, HIF3A, HIPK3, HLF, HP, HPR, HPSE2, HS3ST1, HSD17B6, HSPA12A, HSPA2, HSPB2, HSPB6, HSPB7, HSPB8, HSPG2, IER3, IGF1, IGFBP5,
IGSF10, IGSF9B, IL13, IL33, IL6, IL6ST, ILK, INMT, INSYN1, IRAG1, ITGA1, ITGA5, ITGA7, ITGA8, ITGA9, ITGB1BP2, ITGB3, ITIH5, ITM2A, ITPKB, ITPR1, IVL, JAM2, JAM3, JAZF1,
JCAD, JCHAIN, JPH2, JUN, JUNB, KANK1, KANK2, KATNAL1, KCNA5, KCNB1, KCND3, KCNE4, KCNH2, KCNJ8, KCNK3, KCNMA1, KCNMB1, KIAA0408, KIAA0513, KLF17, KLF2, KLF4, KLF6, KLF9, KLHL13,
KLHL41, KLHL42, KLHL5, KLK11, KLK12, KLK13, KRT13, KRT4, KRT78, KY, LAMA2, LAMA4, LAMC3, LATS2, LDB2, LDB3, LDLR, LEPR, LGALS7, LGALS7B, LGI4, LHFPL6, LIF, LIFR, LIMS2,
LMCD1, LMO3, LMOD1, LMOD3, LONRF2, LPAR1, LPP, LRCH2, LRFN5, LRRC2, LRRC3B, LRRK2, LRRN4CL, LSM11, LTBP4, LYNX1, LYNX1-SLURP2, LYVE1, MAB21L4, MAFF, MAL, MAMDC2, MAOB, MAP1A, MAP1B,
MAP3K20, MAPK4, MAPRE2, MAPT, MASP1, MAT2A, MATN2, MCAM, MEDAG, MEF2C, MEIS1, MEIS2, MEOX1, METTL24, MFAP4, MFAP5, MGLL, MGP, MICU3, MID2, MITF, MKX, MLXIP, MMP23B, MMP27,
MMRN1, MORN5, MPDZ, MPZ, MRAS, MRGPRF, MSRB3, MT1X, MT2A, MTURN, MUC21, MUCL3, MUSTN1, MXRA7, MYADM, MYH11, MYH2, MYH3, MYL9, MYLK, MYOC, MYOCD, MYOM1, MYOM2, MYOT,
MYZAP, NAMPT, NBEA, NCALD, NCAM1, NCS1, NDNF, NECAB1, NEGR1, NEURL1, NEURL1B, NEXN, NFASC, NFATC1, NFATC4, NFIA, NFIB, NFIC, NFIL3, NFIX, NFKBIZ, NIBAN1, NKX6-2, NOVA1, NPR1,
NPR2, NR2F1, NR3C2, NR4A1, NR4A2, NR4A3, NRP2, NRXN1, NT5DC3, NTN1, NTRK3, NXPH3, ODC1, OGN, OLFM1, OLFM4, OLFML1, OLFML3, OMD, OSBPL10, OSTN, OTC, P2RX1, P2RY14, PALLD,
PALM2AKAP2, PAMR1, PARD3B, PARM1, PARVA, PBX1, PCDH18, PCDH7, PCOLCE2, PCP4, PDE1A, PDE1C, PDE2A, PDE3B, PDE4B, PDE4D, PDE5A, PDE7B, PDGFD, PDGFRA, PDK4, PDLIM3, PDLIM7, PDZD4, PDZRN3,
PDZRN4, PEG3, PELI2, PER1, PER2, PER3, PGM5, PGR, PHLDA1, PHYHIP, PI15, PI16, PID1, PITX1, PITX2, PJA2, PKD1, PKDCC, PKIG, PLA2G5, PLAC9, PLCB4, PLCD4, PLCL1, PLIN4,
PLN, PLP1, PLPP3, PLPPR4, PLSCR4, PMP2, PMP22, PNMA1, PNRC1, PODN, POLR2M, POPDC1, POPDC2, PPM1L, PPP1R12A, PPP1R12B, PPP1R14A, PPP1R1A, PPP1R3B, PRDM1, PRDM6, PRELP, PRICKLE2, PRIMA1, PRKAA2,
PRKAG2, PRKAR2B, PRKCB, PRKG1, PRSS27, PRUNE2, PSD, PTCH1, PTGDS, PTGER3, PTGFR, PTGIS, PTGS1, PTGS2, PTPRD, PTPRN2, PTX3, PYGB, PYGM, RAB23, RAB9B, RAI2, RAMP1, RANBP3L, RASD1,
RASGRP2, RASL11A, RASL12, RASSF3, RASSF8, RBFOX3, RBM24, RBPMS, RBPMS2, RCAN1, RCAN2, RCSD1, RDH12, RECK, REEP1, RERG, RERGL, REV3L, RFX2, RGS2, RGS22, RGS5, RHCG, RHOB, RHOJ,
RNASE4, RND1, RND3, RNF122, RNF150, RNF180, ROCK2, ROR1, ROR2, RPS6KA2, RPS6KA5, RSPO3, RTL5, RUSC2, RXRG, RYR2, RYR3, S1PR1, SACS, SAMD4A, SBSN, SBSPON, SCARA5, SCEL, SCN11A,
SCN4B, SCN7A, SCRG1, SCUBE1, SCUBE3, SDC2, SELE, SELENOM, SELP, SEMA3A, SEMA3E, SEMA3G, SERPINB11, SERPINB12, SERPINB2, SERTM1, SETBP1, SFRP1, SFRP2, SGCA, SGCB, SGCD, SGCE, SGCG, SGK1,
SH3BGR, SH3BGRL, SH3D19, SHH, SHISAL1, SLC24A3, SLC25A23, SLC25A25, SLC25A4, SLC2A14, SLC2A3, SLC2A4, SLC8A1, SLC9A9, SLIT2, SLIT3, SLMAP, SLURP1, SMOC2, SMPX, SMTN, SNED1, SOBP, SOCS3, SOD3,
SORBS1, SORBS2, SORCS1, SOWAHC, SOX10, SOX17, SPARCL1, SPEG, SPINK5, SPINK7, SPON1, SPRR1A, SPRR3, SPRY1, SRF, SRL, SRPX, SSC5D, SSPN, ST8SIA1, STARD13, STC1, STON1, STON1-GTF2A1L, STUM,
SULT2B1, SVEP1, SVIL, SYNE1, SYNM, SYNPO, SYNPO2, SYT11, TACC1, TACC2, TACR1, TACR2, TACR3, TAGLN, TAMALIN, TBX20, TBX4, TBX5, TCEAL1, TCEAL7, TCF21, TCHH, TCIM, TEAD1, TENT5A,
TENT5B, TENT5C, TGFB1I1, TGFBR3, TGM1, TGM5, THBS1, THRA, THSD4, TIPARP, TIPE3, TLN1, TMEM100, TMEM108, TMEM119, TMEM132C, TMEM35A, TMOD1, TMOD4, TMPRSS11A, TMPRSS11B, TMPRSS11D, TMTC1, TNFAIP3, TNFAIP6,
TNNT2, TNS1, TNS2, TNXA, TNXB, TP53INP2, TPM1, TPM2, TPPP, TPRG1, TPSAB1, TPSB2, TRIB1, TRIM63, TRPA1, TRPS1, TSC22D1, TSHZ3, TSPAN11, TSPAN18, TSPAN2, TSPAN7, TSPYL2, TTLL7, TUB,
UGCG, UGT1A10, UGT1A7, UGT1A8, UGT1A9, USP12, USP2, UTRN, VCL, VEGFD, VIPR2, VIT, VLDLR, VSIG1, VSIG10L, VSTM2A, VSTM4, WEE1, WFDC1, WWTR1, XKR4, XPNPEP2, ZBTB16, ZCCHC24, ZEB1,
ZEB2, ZFHX4, ZFP36, ZFPM2, ZHX3, ZNF106

Set: PMC5349905-oncotarget-07-86174-s002.xlsx-Down-regulation-The List Of RNAs Whose Expressions Were Down-Regulated In Muscle-Invasive Bladder Cancer
Study: PMC5349905
